Set: Roberts syndrome
Species: Homo sapiens
Database: Enrichr library Rare Diseases GeneRIF ARCHS4 Predictions
Set type: genes associated with a disease
Resource: https://www.ncbi.nlm.nih.gov/gene/about-generif

Genes (200):
ABCE1, ANP32E, ARHGAP11A, ASPM, ATAD2, ATAD5, AURKA, AURKB, BARD1, BIRC5, BLM, BRCA1, BRCA2, BUB1, BUB1B, BUB3, CCNA2, CCNB1, CCNB2, CCNF, CCT5, CCT6A, CCT8, CDC25A, CDC25C,
CDC6, CDCA2, CDCA5, CDCA7L, CDCA8, CDK1, CENPE, CENPF, CENPU, CEP55, CHAF1A, CHEK1, CIP2A, CKAP2, CKAP2L, CKAP5, CLSPN, CNOT1, CSE1L, DCP2, DDIAS, DDX21, DEK, DEPDC1, DEPDC1B,
DHX15, DHX9, DIAPH3, DLGAP5, DNMT1, DSCC1, DTL, E2F8, ECT2, ERCC6L, ESPL1, EXO1, FANCD2, FANCI, FBXO5, FEN1, FOXM1, G2E3, G3BP1, GEMIN5, GINS1, GINS2, GMPS, GTSE1, H1-1,
H2AZ1, HAUS6, HEATR1, HELLS, HJURP, HMGB1, HMGB2, HMMR, HNRNPA2B1, HNRNPU, HSPD1, ILF2, INCENP, IPO5, IQGAP3, KIF11, KIF14, KIF15, KIF18A, KIF20A, KIF20B, KIF23, KIF2C, KIF4A, KIFC1,
KNTC1, KPNA2, LARP4, MAD2L1, MASTL, MCM10, MCM3, MCM4, MCM7, MCM8, MELK, MKI67, MSH2, NAA15, NASP, NCAPD2, NCAPD3, NCAPG, NCAPG2, NCAPH, NDC1, NEMP1, NOC3L, NOLC1, NPM1,
NSD2, NUF2, NUP107, NUP153, NUP155, NUP205, NUP50, NUSAP1, ORC1, PAICS, PAIP1, PARP1, PARPBP, PBK, PCNA, PLK4, POLA1, POLE, POLQ, PPAT, PRC1, PRKDC, PRPF40A, PTGES3, RACGAP1,
RAD51AP1, RAD54B, RAD54L, RFC3, RFC4, RFC5, RFWD3, RIF1, RP11-22B23.1, RRM1, RRM2, SASS6, SERBP1, SGO2, SHCBP1, SIN3A, SKA3, SKP2, SMC1A, SMC2, SMC3, SMC4, SPAG5, SPDL1, SRPK1,
SRSF10, SRSF3, STIL, SUPT16H, SYNCRIP, TASOR2, TICRR, TMPO, TOP2A, TOPBP1, TPR, TPX2, TTF2, TTK, TXLNG, UHRF1, USP1, VRK1, WDHD1, WDR62, WDR76, XPO1, XRCC2, XRCC5, ZWINT
